Dendritic cell, Liver, Cholangiocarcinoma
Homo sapiens, CellMarker 2.0

Cell Ontology: CL:0000451
Papers: Single-cell transcriptomic analysis suggests two molecularly subtypes of intrahepatic cholangiocarcinoma. Nature communications 2022 (PMID 35347134)
Tissue: Liver
Condition: Cholangiocarcinoma

Marker genes (3):
- XCR1 (X-C motif chemokine receptor 1): experiment (PMID 35347134)
- CD1C (CD1c molecule): experiment (PMID 35347134)
- CD1A (CD1a molecule): experiment (PMID 35347134)
